Organism: Homo sapiens
Source: miEAA, NPInter mature

microRNAs (93):
- hsa-miR-101-3p
- hsa-miR-1205
- hsa-miR-1207-3p
- hsa-miR-125a-3p
- hsa-miR-1272
- hsa-miR-1276
- hsa-miR-132-3p
- hsa-miR-1321
- hsa-miR-135a-3p
- hsa-miR-149-3p
- hsa-miR-1537-3p
- hsa-miR-16-2-3p
- hsa-miR-181d-5p
- hsa-miR-1827
- hsa-miR-183-3p
- hsa-miR-185-3p
- hsa-miR-186-3p
- hsa-miR-1911-3p
- hsa-miR-192-3p
- hsa-miR-193a-3p
- hsa-miR-193b-3p
- hsa-miR-194-5p
- hsa-miR-195-3p
- hsa-miR-1976
- hsa-miR-212-3p
- hsa-miR-2355-5p
- hsa-miR-24-2-5p
- hsa-miR-27a-3p
- hsa-miR-27b-3p
- hsa-miR-28-3p
- hsa-miR-298
- hsa-miR-30b-3p
- hsa-miR-3117-3p
- hsa-miR-3119
- hsa-miR-3136-5p
- hsa-miR-3139
- hsa-miR-3166
- hsa-miR-3176
- hsa-miR-3180-3p
- hsa-miR-3192-5p
- hsa-miR-3202
- hsa-miR-329-3p
- hsa-miR-338-3p
- hsa-miR-345-5p
- hsa-miR-371a-3p
- hsa-miR-421
- hsa-miR-423-3p
- hsa-miR-4257
- hsa-miR-4261
- hsa-miR-4270
- hsa-miR-4271
- hsa-miR-4306
- hsa-miR-4314
- hsa-miR-432-3p
- hsa-miR-4328
- hsa-miR-455-3p
- hsa-miR-486-3p
- hsa-miR-488-3p
- hsa-miR-490-3p
- hsa-miR-494-3p
- hsa-miR-513c-5p
- hsa-miR-514b-3p
- hsa-miR-519c-3p
- hsa-miR-520a-3p
- hsa-miR-525-3p
- hsa-miR-545-3p
- hsa-miR-548b-3p
- hsa-miR-548d-3p
- hsa-miR-548k
- hsa-miR-548v
- hsa-miR-559
- hsa-miR-582-3p
- hsa-miR-590-3p
- hsa-miR-593-3p
- hsa-miR-608
- hsa-miR-615-3p
- hsa-miR-625-3p
- hsa-miR-634
- hsa-miR-642a-5p
- hsa-miR-649
- hsa-miR-650
- hsa-miR-671-3p
- hsa-miR-718
- hsa-miR-759
- hsa-miR-760
- hsa-miR-765
- hsa-miR-766-3p
- hsa-miR-888-3p
- hsa-miR-922
- hsa-miR-92a-2-5p
- hsa-miR-93-3p
- hsa-miR-936
- hsa-miR-940

microRNA set: HYOU1
